GO term: positive regulation of proteasomal ubiquitin-dependent protein catabolic process
Species: Candida albicans SC5314
Database: Gene Ontology annotations
Description: Any process that activates or increases the frequency, rate or extent of the breakdown of a protein or peptide by hydrolysis of its peptide bonds, initiated by the covalent attachment of ubiquitin, and mediated by the proteasome.
Identifier: GO:0032436
Synonyms: up regulation of proteasomal ubiquitin-dependent protein catabolic process; up-regulation of proteasomal ubiquitin-dependent protein catabolic process; upregulation of proteasomal ubiquitin-dependent protein catabolic process
Parent terms: is a regulation of proteasomal ubiquitin-dependent protein catabolic process; is a positive regulation of proteasomal protein catabolic process; is a positive regulation of ubiquitin-dependent protein catabolic process
Regulates: positively regulates proteasome-mediated ubiquitin-dependent protein catabolic process
Child terms with annotated genes: positive regulation of anaphase-promoting complex-dependent catabolic process (3)
Aspect: biological process
Evidence codes: IEA electronic annotation

Genes annotated directly (3):
- CDC28 (cyclin-dependent serine/threonine-protein kinase): acts upstream of or within, IEA
- OFD1 (oxidative DNA demethylase): acts upstream of or within, IEA
- TOR1 (phosphatidylinositol kinase-related protein kinase): acts upstream of or within, IEA

Further genes annotated to more specific terms (3):
- CDH1 (Cdh1p)
- CDC20 (ubiquitin-protein transferase activating protein)
- CAALFM_C304870WA (uncharacterized protein)
